microRNA: mmu-miR-1843b-3p
Species: Mus musculus
Database: DIANA-TarBase v9

Targets supported by HITS-CLIP (11):
Iqsec1 Raly Tra2b Myh9 Hspa5 Cxxc1 Usp25 Patl1 Rab32 Hnrnpk Smarcc1
